Disease: Hereditary pheochromocytoma-paraganglioma
Species: Homo sapiens
Database: Orphanet rare diseases and associated genes
Description: A rare, hereditary, pheochromocytoma/paraganglioma tumor arising from neuroendocrine chromaffin cells of the adrenal medulla (pheochromocytoma) or from any paraganglia from the skull base to the pelvic floor (paraganglioma). Clinical manifestations are often linked to excess catecholamines production causing sustained or paroxysmal elevations in blood pressure, headache, episodic profuse sweating, palpitations, pallor and apprehension or anxiety. Hereditary pheochromocytoma/paraganglioma tumors tend to present at younger ages, to be multi-focal, bilateral, and recurrent, or to have multiple synchronous neoplasms.
Identifier: ORPHA:29072
Parent terms: is a Genetic neuroendocrine tumor; is a Inherited cancer-predisposing syndrome; is a Rare genetic adrenal disease; is a Pheochromocytoma-paraganglioma

Associated genes (15):
- SLC25A11 (solute carrier family 25 member 11): disease-causing germline mutation(s), PMID:29431636
- KIF1B (kinesin family member 1B): disease-causing germline mutation(s) (loss of function), PMID:18334619
- SDHD (succinate dehydrogenase complex subunit D): disease-causing germline mutation(s), PMID:20301715
- MDH2 (malate dehydrogenase 2): disease-causing germline mutation(s), PMID:25766404
- SDHB (succinate dehydrogenase complex iron sulfur subunit B): disease-causing germline mutation(s), PMID:20301715
- TMEM127 (transmembrane protein 127): candidate gene tested, (not yet assessed) PMID:21156949
- RET (ret proto-oncogene): candidate gene tested, (not yet assessed) PMID:23551045 PMID:24375508
- FH (fumarate hydratase): disease-causing germline mutation(s) (loss of function), PMID:24334767 PMID:25004247
- DLST (dihydrolipoamide S-succinyltransferase): disease-causing germline mutation(s), PMID:31051110
- SDHAF2 (succinate dehydrogenase complex assembly factor 2): disease-causing germline mutation(s), PMID:20301715
- VHL (von Hippel-Lindau tumor suppressor): disease-causing germline mutation(s), PMID:9215674 PMID:19574279
- MAX (MYC associated transcriptional regulator X): disease-causing germline mutation(s), PMID:20301715
- NF1 (neurofibromin 1): disease-causing germline mutation(s), PMID:30536464
- SDHA (succinate dehydrogenase complex flavoprotein subunit A): disease-causing germline mutation(s), PMID:20301715
- SDHC (succinate dehydrogenase complex subunit C): disease-causing germline mutation(s), PMID:20301715
